# negative regulation of dna metabolic process

Organism: Homo sapiens
Source: Harmonizome dataset GO Biological Process Annotations 2015
Set type: biological process

Any process that stops, prevents, or reduces the frequency, rate or extent of the chemical reactions and pathways involving DNA. (Gene Ontology, GO_0051053)

Genes (86):
- TIPIN (TIMELESS interacting protein)
- ACD (ACD shelterin complex subunit and telomerase recruitment factor)
- SMC3 (structural maintenance of chromosomes 3)
- PARPBP (PARP1 binding protein)
- S100A11 (S100 calcium binding protein A11)
- APOBEC3H (apolipoprotein B mRNA editing enzyme catalytic subunit 3H)
- CDAN1 (codanin 1)
- GPER1 (G protein-coupled estrogen receptor 1)
- POT1 (protection of telomeres 1)
- GDF2 (growth differentiation factor 2)
- OTUB1 (OTU deubiquitinase, ubiquitin aldehyde binding 1)
- BRCA2 (BRCA2 DNA repair associated)
- GZMA (granzyme A)
- ATR (ATR checkpoint kinase)
- ENPP7 (ectonucleotide pyrophosphatase/phosphodiesterase 7)
- GTPBP4 (GTP binding protein 4)
- PID1 (phosphotyrosine interaction domain containing 1)
- FOXP3 (forkhead box P3)
- TRIP12 (thyroid hormone receptor interactor 12)
- HMGA2 (high mobility group AT-hook 2)
- INPP5K (inositol polyphosphate-5-phosphatase K)
- HCRT (hypocretin neuropeptide precursor)
- MSH6 (mutS homolog 6)
- DNAJC2 (DnaJ heat shock protein family (Hsp40) member C2)
- PINX1 (PIN2 (TERF1) interacting telomerase inhibitor 1)
- BCL6 (BCL6 transcription repressor)
- PPARG (peroxisome proliferator activated receptor gamma)
- TRIM28 (tripartite motif containing 28)
- APOBEC3F (apolipoprotein B mRNA editing enzyme catalytic subunit 3F)
- LIG3 (DNA ligase 3)
- GJA1 (gap junction protein alpha 1)
- NPPC (natriuretic peptide C)
- TGFB1 (transforming growth factor beta 1)
- MRE11 (MRE11 double strand break repair nuclease)
- ERCC4 (ERCC excision repair 4, endonuclease catalytic subunit)
- ZNF93 (zinc finger protein 93)
- MAPK15 (mitogen-activated protein kinase 15)
- STAG2 (STAG2 cohesin complex component)
- DACH1 (dachshund family transcription factor 1)
- PIF1 (PIF1 5'-to-3' DNA helicase)
- DFFA (DNA fragmentation factor subunit alpha)
- RNF169 (ring finger protein 169)
- SMC1A (structural maintenance of chromosomes 1A)
- TSPYL2 (TSPY like 2)
- RAD18 (RAD18 E3 ubiquitin protein ligase)
- ADIPOQ (adiponectin, C1Q and collagen domain containing)
- TTF1 (transcription termination factor 1)
- WAPL (WAPL cohesin release factor)
- HUS1 (HUS1 checkpoint clamp component)
- TERF2IP (TERF2 interacting protein)
- UBR5 (ubiquitin protein ligase E3 component n-recognin 5)
- CHEK1 (checkpoint kinase 1)
- TGFB3 (transforming growth factor beta 3)
- APOBEC3G (apolipoprotein B mRNA editing enzyme catalytic subunit 3G)
- ERCC1 (ERCC excision repair 1, endonuclease non-catalytic subunit)
- RAD17 (RAD17 checkpoint clamp loader component)
- MEN1 (menin 1)
- CHEK2 (checkpoint kinase 2)
- ACVRL1 (activin A receptor like type 1)
- THOC1 (THO complex subunit 1)
- CDC6 (cell division cycle 6)
- PML (PML nuclear body scaffold)
- TINF2 (TERF1 interacting nuclear factor 2)
- PDS5A (PDS5 cohesin associated factor A)
- TP53 (tumor protein p53)
- RPS3 (ribosomal protein S3)
- BMPR2 (bone morphogenetic protein receptor type 2)
- TERF2 (telomeric repeat binding factor 2)
- ANKRD1 (ankyrin repeat domain 1)
- MLH1 (mutL homolog 1)
- ZNF91 (zinc finger protein 91)
- FBXW7 (F-box and WD repeat domain containing 7)
- TWIST1 (twist family bHLH transcription factor 1)
- DPPA3 (developmental pluripotency associated 3)
- CDK9 (cyclin dependent kinase 9)
- MSH2 (mutS homolog 2)
- POLQ (DNA polymerase theta)
- TERF1 (telomeric repeat binding factor 1)
- BLM (BLM RecQ like helicase)
- NF2 (NF2, moesin-ezrin-radixin like (MERLIN) tumor suppressor)
- MSH3 (mutS homolog 3)
- DUSP1 (dual specificity phosphatase 1)
- CERS1 (ceramide synthase 1)
- NDFIP1 (Nedd4 family interacting protein 1)
- GMNN (geminin DNA replication inhibitor)
- ZRANB3 (zinc finger RANBP2-type containing 3)

Link: http://amigo.geneontology.org/amigo/term/GO:0051053
